abnormal uterine horn morphology
Mus musculus (genes given as human orthologs), Harmonizome dataset MPO Gene-Phenotype Associations

any structural anomaly of either one of the pair of tubular extensions from the uterine body where the uterus and the uterine tubes meet; uterine horns are anterior Mullerian duct-derived structures (Mammalian Phenotype Ontology, MP_0009085)

Link: http://www.informatics.jax.org/searches/Phat.cgi?id=MP:0009085
Set type: phenotype
Association: gene-phenotype associations from phenotyping studies of knockout mice
Measurement: association by various assays depending on phenotype

Genes (13):
DRD2, EPHA1, HOXA13, IGF2R, LHCGR, LZTS2, NPR2, NR2F2, PAX2, PAX8, PORCN, TGFB2, WWOX
